BARD1 signaling events
Rattus norvegicus, NCI-Nature Pathway Interaction Database, Enrichment Map gene sets

Note: members projected from human orthologs

Genes (25):
Atm Atr Bard1 Brca1 Ccne1 Cdk2 Cstf1 Ewsr1 Fancc Fancd2 Fancg Fancl Mre11 Nbn Pcna Prkdc Rad50 Rad51 Rbbp8 Topbp1 Tp53 Ube2d3 Ube2l3 Xrcc5 Xrcc6
